# GEDATOLISIB

Organism: Homo sapiens
Source: DGIdb

Targets (26):
- AKT1 (AKT serine/threonine kinase 1): DTC
- AKT1S1 (AKT1 substrate 1): DTC
- BRAF (B-Raf proto-oncogene, serine/threonine kinase): JAX-CKB
- CRTC1 (CREB regulated transcription coactivator 1): inhibitor; ClearityFoundationClinicalTrial
- CRTC2 (CREB regulated transcription coactivator 2): inhibitor; ClearityFoundationClinicalTrial
- MTOR (mechanistic target of rapamycin kinase): inhibitor; ChEMBL, DTC, GuideToPharmacology, MyCancerGenome, MyCancerGenomeClinicalTrial, TTD
- NOS3 (nitric oxide synthase 3): DTC
- NRAS (NRAS proto-oncogene, GTPase): JAX-CKB
- PIK3C2A (phosphatidylinositol-4-phosphate 3-kinase catalytic subunit type 2 alpha): inhibitor; MyCancerGenome
- PIK3C2B (phosphatidylinositol-4-phosphate 3-kinase catalytic subunit type 2 beta): inhibitor; MyCancerGenome
- PIK3C2G (phosphatidylinositol-4-phosphate 3-kinase catalytic subunit type 2 gamma): inhibitor; MyCancerGenome
- PIK3C3 (phosphatidylinositol 3-kinase catalytic subunit type 3): inhibitor; MyCancerGenome
- PIK3CA (phosphatidylinositol-4,5-bisphosphate 3-kinase catalytic subunit alpha): inhibitor; ChEMBL, ClearityFoundationBiomarkers, ClearityFoundationClinicalTrial, GuideToPharmacology, JAX-CKB, MyCancerGenome, MyCancerGenomeClinicalTrial
- PIK3CB (phosphatidylinositol-4,5-bisphosphate 3-kinase catalytic subunit beta): inhibitor; ChEMBL, MyCancerGenome, MyCancerGenomeClinicalTrial
- PIK3CD (phosphatidylinositol-4,5-bisphosphate 3-kinase catalytic subunit delta): inhibitor; ChEMBL, MyCancerGenome, MyCancerGenomeClinicalTrial
- PIK3CG (phosphatidylinositol-4,5-bisphosphate 3-kinase catalytic subunit gamma): inhibitor; ChEMBL, MyCancerGenome, MyCancerGenomeClinicalTrial, TTD
- PIK3R1 (phosphoinositide-3-kinase regulatory subunit 1): inhibitor; ChEMBL, ClearityFoundationBiomarkers, MyCancerGenome, MyCancerGenomeClinicalTrial
- PIK3R2 (phosphoinositide-3-kinase regulatory subunit 2): inhibitor; ChEMBL, MyCancerGenome, MyCancerGenomeClinicalTrial
- PIK3R3 (phosphoinositide-3-kinase regulatory subunit 3): inhibitor; ChEMBL, MyCancerGenome, MyCancerGenomeClinicalTrial
- PIK3R4 (phosphoinositide-3-kinase regulatory subunit 4): inhibitor; MyCancerGenome, MyCancerGenomeClinicalTrial
- PIK3R5 (phosphoinositide-3-kinase regulatory subunit 5): inhibitor; ChEMBL, MyCancerGenome, MyCancerGenomeClinicalTrial
- PIK3R6 (phosphoinositide-3-kinase regulatory subunit 6): inhibitor; MyCancerGenome, MyCancerGenomeClinicalTrial
- PTEN (phosphatase and tensin homolog): ClearityFoundationBiomarkers, JAX-CKB
- STK11 (serine/threonine kinase 11): JAX-CKB
- TP53 (tumor protein p53): JAX-CKB
- VHL (von Hippel-Lindau tumor suppressor): JAX-CKB
